Organism: Homo sapiens
Source: Harmonizome dataset GO Biological Process Annotations 2023
Set type: biological process
Association: gene-biological process associations from curated gene annotations
Measurement: association by literature curation

Genes (20):
CAMLG, CCDC47, COX18, EGFR, GET1, GET3, GET4, GRIN3B, MAIP1, REEP1, RTP1, RTP2, RTP3, RTP4, RTP5, SEC61A1, TRAM1, TRAM1L1, TRAM2, WDR83OS

Gene set: protein insertion into membrane
The process that results in the incorporation of a protein into a biological membrane. Incorporation in this context means having some part or covalently attached group that is inserted into the the hydrophobic region of one or both bilayers. (Gene Ontology, GO_0051205)
Link: http://amigo.geneontology.org/amigo/term/GO_0051205
